Organism: Saccharomyces cerevisiae S288C
Source: Saccharomyces Genome Database phenotype annotations

Genes whose perturbation gives this phenotype (6):
- FUM1 (fumarase FUM1): null, classical genetics PMID:15659672
- MDH1 (malate dehydrogenase MDH1): null, classical genetics PMID:15659672
- SDH1 (succinate dehydrogenase flavoprotein subunit SDH1): null, classical genetics PMID:15659672
- SDH4 (succinate dehydrogenase membrane anchor subunit SDH4): null, classical genetics PMID:15659672
- SDH5 (succinate dehydrogenase assembly factor SDH5): null, classical genetics PMID:15659672
- TCM62 (Tcm62p): null, classical genetics PMID:15659672

Phenotype: chemical compound excretion: increased (acetic acid)
Parent terms: is a chemical compound excretion: increased
